regulation of protein localization (GO:0032880)
Danio rerio, FishEnrichr library GO Biological Process GeneRIF

Set type: genes linked to the term through PubMed papers that mention both

Genes (12):
192346, cry1b, cyp19a1a, gli, kcnk10a, net1, nkd1, nr3c1, opn4.1, opn4a, per1b, tnpo2a
